Organism: Mus musculus
Source: MSigDB 2026.2.Mm, GO cellular component

Members (10):
- Igfbp3 (insulin-like growth factor binding protein 3)
- Igfals (insulin-like growth factor binding protein, acid labile subunit)
- Igf1 (insulin-like growth factor 1)
- Vegfa (vascular endothelial growth factor A)
- Igfbp6 (insulin-like growth factor binding protein 6)
- Igfbp5 (insulin-like growth factor binding protein 5)
- Pdgfb (platelet derived growth factor subunit B)
- Vegfc (vascular endothelial growth factor C)
- Vegfb (vascular endothelial growth factor B)
- Pdgfa (platelet derived growth factor, alpha)

Gene list: GOCC_GROWTH_FACTOR_COMPLEX
growth factor complex
Exact source: GO:0036454
